Pathway: Phosphorylation of Emi1
Species: Rattus norvegicus
Database: Reactome, Enrichment Map gene sets
Identifier: R-RNO-176417.1
Note: members projected from human orthologs

Genes (6):
Ccnb1, Cdc20, Cdk1, Fbxo5, Fzr1, Plk1
